microRNA set: LHFPL3
Species: Homo sapiens
Database: miEAA, miRTarBase mature

microRNAs (36):
hsa-miR-342-3p, hsa-miR-4515, hsa-miR-3202, hsa-miR-6793-3p, hsa-miR-4706, hsa-miR-4635, hsa-miR-4709-3p, hsa-miR-1269a, hsa-miR-1269b, hsa-miR-4497, hsa-miR-4271, hsa-miR-4747-5p, hsa-miR-513a-3p, hsa-miR-361-3p, hsa-miR-6787-5p, hsa-miR-525-3p, hsa-miR-513c-3p, hsa-miR-8067, hsa-miR-4740-5p, hsa-miR-1908-5p, hsa-miR-6780b-5p, hsa-miR-3195, hsa-miR-578, hsa-miR-3606-3p, hsa-miR-6508-5p,
hsa-miR-3939, hsa-miR-3179, hsa-miR-4725-3p, hsa-miR-1288-3p, hsa-miR-4749-5p, hsa-miR-5196-5p, hsa-miR-663a, hsa-miR-524-3p, hsa-miR-526b-5p, hsa-miR-8485, hsa-miR-574-3p
